ureteral obstruction
Saccharomyces cerevisiae S288C, Alliance of Genome Resources disease annotations

An urinary tract obstruction that is characterized by a blockage in one or both of the tubes (ureters) that carry urine from the kidneys to the bladder.

Identifier: DOID:5199
Synonyms: ureteral obstructions
Parent terms: is a ureteral disease; is a urinary tract obstruction
Evidence codes: IEA electronic annotation

Associated genes (16):
- CAR1 (arginase): marker via orthology, IEA based on Arg1 (Rno), Arg2 (Rno)
- CLA4 (serine/threonine protein kinase CLA4): marker via orthology, IEA based on Pak2 (Rno)
- COF1 (cofilin): marker via orthology, IEA based on Cfl1 (Rno)
- CTA1 (catalase A): marker via orthology, IEA based on Cat (Rno)
- CTT1 (catalase T): marker via orthology, IEA based on Cat (Rno)
- ERV1 (flavin-linked sulfhydryl oxidase): marker via orthology, IEA based on Gfer (Rno)
- FUS3 (mitogen-activated serine/threonine-protein kinase FUS3): implicated via orthology, IEA based on Mapk1 (Rno), Mapk3 (Rno)
- KAR2 (Hsp70 family ATPase KAR2): marker via orthology, IEA based on Hspa5 (Rno)
- KSS1 (mitogen-activated serine/threonine-protein kinase KSS1): implicated via orthology, IEA based on Mapk1 (Rno), Mapk3 (Rno)
- MGR2 (Mgr2p): marker via orthology, IEA based on Romo1 (Rno)
- SCH9 (serine/threonine protein kinase SCH9): marker via orthology, IEA based on Akt1 (Rno)
- SKM1 (putative serine/threonine protein kinase SKM1): marker via orthology, IEA based on Pak2 (Rno)
- STE20 (mitogen-activated protein kinase kinase kinase kinase STE20): marker via orthology, IEA based on Pak2 (Rno)
- TOR1 (phosphatidylinositol kinase-related protein kinase TOR1): marker via orthology, IEA based on Mtor (Rno)
- TOR2 (phosphatidylinositol kinase-related protein kinase TOR2): marker via orthology, IEA based on Mtor (Rno)
- VPS30 (beclin 1): marker via orthology, IEA based on Becn1 (Rno)
